Gene list: Echovirus E33 VP1
Species: Homo sapiens
Database: Enrichr library Virus-Host PPI P-HIPSTer 2020
Set type: human proteins that interact, or are predicted to interact, with a virus or viral protein
Resource: http://phipster.org/

Genes (53):
ARHGEF4, ATM, BAG3, BRCA1, C2, C4BPB, CD46, CD55, CD8A, CFH, CFHR1, CFHR3, CFHR4, CFHR5, CSMD1, CSMD2, CSMD3, CSNK2A1, CSNK2A2, CTNNB1, EP300, EZR, FBLN7, FN1, GABBR1,
GRB2, ICAM1, LILRB1, LILRB2, NOTCH1, NPM1, PFAS, SELP, SEZ6L2, SFN, SRC, SRPK2, STAT1, STAT3, SUMO2, SUSD4, SVEP1, TAPBP, TP53, UBC, VARS1, VCAM1, YWHAB, YWHAE, YWHAG,
YWHAH, YWHAQ, YWHAZ
